Gene set: HCC44
Species: Homo sapiens
Database: Harmonizome dataset CCLE Cell Line Gene Expression Profiles
Set type: cell line
Association: gene-cell line associations by differential expression of gene across cell lines
Measurement: gene expression by microarray

High expression (219):
GPR135, COL4A5, KLHL21, DNM1P46, NPB, FAM228A, CFAP73, SNORA68, CCDC127, IL11, KRTAP4-4, GLP2R, GSC2, TRIM54, MORN1, OTULIN, PVR, NOP56, TNFRSF9, C3orf49, ADGRG3, MTRR, PDCD1, IGLV4-3, TBATA,
RASIP1, IL13, MYLK2, LINC00460, CALML6, SPATA3, USHBP1, NSUN2, DDX10, DNTTIP2, LMX1B, SLC7A6, CCNT1, DKKL1, LMAN1L, NCF2, NIP7, PDYN, PRDM11, ZNF622, MOS, SLC22A12, CD274, HOXB1, L3HYPDH,
P2RX2, SRMS, FASTKD3, ATP13A3, HHIPL2, MYOZ1, LINC00242, CCL19, MBL1P, ANGPTL4, TRIO, ZNF800, LOC100128993, PLAUR, NANOS3, KLRB1, AMD1, C3orf52, CSHL1, AQP6, GCKR, FKRP, LPAL2, NAMPT, ZDHHC11,
DNAI1, SH3GL1P2, RPF2, PVT1, IL24, MIR22HG, FKBP6, SLC30A7, CCDC60, LOC100506557, KCNQ4, PBDC1, DNAJC11, GBP1P1, DCD, COX6B2, PNMA3, LOC285889, SSC5D, FOXL1, ADRA1A, MAPK1IP1L, RHBG, THBD, SMOX,
SLC6A18, OR8B8, EIF2S1, IGFN1, C4orf17, NOL9, GNB3, KPNA4, BRD2, UGGT2, RAX2, GPBAR1, NOM1, KLF17, RAX, KIF25, GPR68, GPR27, SLURP1, OXT, BCL2L10, TRAJ28, HCG18, ISM1, IL3,
TVP23C, IFRD1, TRIM39, LHX5, MAGEB3, GHRLOS, DNAJB12, TMEM33, IGHV2-5, TDRD1, AFAP1-AS1, PNMA8B, MED10, TBC1D21, BRD9, GSX2, ATP2B1, NEUROD4, QKI, AGRN, POLR1G, LINC00028, FLJ20712, SEMA6B, CXCL5,
MUC6, TMEM95, KCNJ14, LOC100506371, NSAP11, LINC00163, PLEKHG5, FBXL13, TERF1, MYO10, SOST, DMBT1, HAP1, MTG2, EPX, SSU72, CTAGE11P, EIF5A2, SMOC1, IL36A, LOC401317, DIO2, NACC1, TTTY11, NUDT19,
EXOC3L2, IDI2, B3GALT6, CSF3, LATS1, WNT9B, MS4A6E, ZNF683, NOBOX, TCEA2, GDPD2, TMEM156, PLEKHN1, PSG11, CYP2A13, SPHK1, SH2D2A, GFRA4, TMEM231, TLR8, LORICRIN, MCAM, CFB, NFKBIB, LACRT,
NPC1, MARCHF6, KRT83, QPCTL, PI16, SMIM43, ZSCAN22, ICE1, KCNG2, HS6ST2, CRCP, D21S2088E, MTMR11, LOC100499194, DDX21, FUT2BP, ZNF587B, IL17C, LOC145474

Low expression (220):
NIF3L1, MED20, ZYG11B, ZNF805, USP30, ELMO2, VPS28, DMRTC2, RAD54B, DSN1, CLEC4F, CRIPAK, C2orf68, SIRPB2, COX15, ZNF250, SMARCAL1, HDAC8, PIAS1, ZNF430, SAP130, ADD1, ANKRA2, ZNF419, NAIF1,
KRTAP4-5, BAD, ZNF468, RBM45, HIBCH, VMA22, ZNF680, STRN, NUDT18, TMEM177, SNX1, NAGA, RRM2B, CCDC15, RALGAPB, TMEM116, USP27X, RETREG2, ZNF570, NDRG3, TRMT1L, PRR14, ZNF211, NTAQ1, SRGAP3,
ZNF304, SC5D, GDPD3, CASP6, ZSWIM1, PARP16, SOS1, VIRMA, ZNF875, KCTD18, PHIP, C11orf68, ZNF273, HEATR5B, ZNF14, WDSUB1, PPM1B, LGR5, UNC45A, FPGT, SCAPER, ZNF416, UBR1, KIR3DL1, USP35,
EIF2B4, ZNF350, OSGEPL1, SUDS3, RTF1, PEX11B, ATP5MC3, STRADA, DGAT1, KAT8, ZNF318, SMARCC2, TICRR, TCF19, ZNF776, DGKQ, GRIA2, SAP30L, MEGF10, MEN1, NCOA3, SLC9A8, MTCH2, LMBR1L, MARF1,
CFAP68, ZFYVE19, ZNF107, INPP5F, FBXO3, GEMIN8, APAF1, PAGE1, POLH, ZNF138, DYRK4, CCSAP, DCDC2, PPIL3, ZNF701, SNX29, NDE1, UBQLN2, ZNF320, MASTL, KBTBD4, EMSY, NBEAL1, MATCAP1, USP21,
STAU2, TCTA, SLC10A4, ARFGEF2, ESPL1, KCNIP4, PCBP1, ZDHHC16, SERTAD3, SPINK2, SIN3A, ERCC6L, E2F8, MYRFL, GTF2H5, LOC100130219, CCNG2, PCIF1, ZNF136, PRMT6, NUMA1, ARLN, CLK3, KBTBD3, OR51B6,
ERICH6, GLE1, ARMCX3, COPS7B, RAD51, GLDC, L3MBTL3, HERC1, ARL8A, AFTPH, TRAFD1, ACD, CDAN1, MICU1, PAPSS1, CKAP2L, LNPK, ARID4A, RNF14, RNF170, PHF21A, CSN2, POFUT3, TEX22, LOC554206,
LOC340017, RIPPLY1, SLC25A28, SLC30A4, ZNF627, ZNF329, CPNE3, TIPE1, ZNF816, ADH1A, SHOC2, LOH12CR2, MTERF2, RNF19A, FAR1, RAB11A, MBD6, MRPS14, POLB, RNF38, RND2, TBC1D10B, SENP7, BARD1, RNF114,
COX18, RUBCNL, NARS2, FOXRED1, KCTD21, ACADL, ZNF611, MGARP, GIGYF2, KIF4A, MORC2, KRTAP13-1, LIN54, NDUFC1, HSF5, CC2D1B, RNF20, SNN, INO80E, ZNF573
